Set: TG(20:1(11Z)/22:4(7Z,10Z,13Z,16Z)/20:4(5Z,8Z,11Z,14Z))
Species: Homo sapiens
Database: Harmonizome dataset HMDB Metabolites of Enzymes
Link: http://www.hmdb.ca/metabolites/HMDB50707
Set type: metabolite
Association: protein-metabolite associations by manual literature curation
Measurement: association by literature curation

Genes (34):
- APOA1 (apolipoprotein A1)
- APOA4 (apolipoprotein A4)
- APOA5 (apolipoprotein A5)
- APOB (apolipoprotein B)
- APOC3 (apolipoprotein C3)
- APOE (apolipoprotein E)
- CD36 (CD36 molecule (CD36 blood group))
- CEL (carboxyl ester lipase)
- CES1 (carboxylesterase 1)
- CETP (cholesteryl ester transfer protein)
- CPT1A (carnitine palmitoyltransferase 1A)
- CPT1B (carnitine palmitoyltransferase 1B)
- CPT2 (carnitine palmitoyltransferase 2)
- DGAT1 (diacylglycerol O-acyltransferase 1)
- DGAT2 (diacylglycerol O-acyltransferase 2)
- LIPA (lipase A, lysosomal acid type)
- LIPC (lipase C, hepatic type)
- LIPE (lipase E, hormone sensitive type)
- LIPF (lipase F, gastric type)
- LIPG (lipase G, endothelial type)
- LPL (lipoprotein lipase)
- MGLL (monoglyceride lipase)
- MOGAT1 (monoacylglycerol O-acyltransferase 1)
- MOGAT2 (monoacylglycerol O-acyltransferase 2)
- MOGAT3 (monoacylglycerol O-acyltransferase 3)
- MTTP (microsomal triglyceride transfer protein)
- P4HB (prolyl 4-hydroxylase subunit beta)
- PLB1 (phospholipase B1)
- PNLIP (pancreatic lipase)
- PNLIPRP1 (pancreatic lipase related protein 1)
- PNLIPRP2 (pancreatic lipase related protein 2 (gene/pseudogene))
- PNPLA3 (patatin like domain 3, 1-acylglycerol-3-phosphate O-acyltransferase)
- PNPLA4 (patatin like domain 4, phospholipase and triacylglycerol lipase)
- SLC27A1 (solute carrier family 27 member 1)
